# HP_EARLY_YOUNG_ADULT_ONSET

Organism: Homo sapiens
Source: MSigDB 2026.2.Hs, Human Phenotype Ontology

Early young adult onset. Onset of disease at an age of greater than or equal to 16 to under 19 years. []

Members (73):
SOHLH1 CLCN1 CFAP54 POLG ETFA COL2A1 P2RX2 EIF2AK2 KCNE1 KCNA5 REEP1 RRAGD CLN3 NRCAM PRKN ESR2 DGKE WNT4 PRKRA PIK3R5 TWNK TPP1 SEMA3A ETFB TOR1AIP1
RNF216 TLR8 KASH5 PABPC1L SCARB2 HTRA1 INS KCNJ2 SPTLC1 HCN4 SNTA1 ETFDH CARD9 PRRT2 KCNJ5 LHB ERCC6L2 CEBPE LMNA SLC4A4 CNNM2 ALG10B KCTD17 SMN2 LIG3
B4GALNT1 TLR7 PMP2 CYLD UNC13D SELENBP1 SMN1 KCNH2 HROB TRNT1 TUBA4A SERPINA1 STAT1 TTN DSP HGSNAT POPDC1 REEP6 ATP2A2 DNAJC3 GYG1 B2M GPIHBP1

Exact source: HP:0025708
